Organism: Homo sapiens
Source: Harmonizome dataset Pathway Commons Protein-Protein Interactions
Set type: interacting protein
Association: protein-protein associations from low-throughput or high-throughput protein-protein interaction data
Measurement: association by data aggregation

Genes (1366):
CPNE6, PTPN11, RBM10, XPO6, RBM28, DKC1, ILF3, SCYL2, BLM, RFC3, BDH1, CRELD2, MRPS5, ANXA1, VPS33A, KIF21A, HNRNPR, DYNC1I2, DPYSL2, ATAD2, GTPBP4, NFIC, U2SURP, PTBP2, LDHAL6A,
DHX8, CDK3, CHM, HBS1L, PARVB, NUDT21, XPOT, FBXO2, MDN1, RALY, DICER1, ARCN1, FLG2, HHIP, PABPC1L, SRP72, WDR73, HJURP, PSMC4, GCC2, SLC25A42, VPS33B, CARHSP1, SERBP1, ELF2,
CKM, SRP68, KHDRBS1, PTBP3, LTN1, FERMT1, PAK1, NONO, RBM48, CLASP2, INTS13, RECQL5, UBE2M, TMSB4X, SUMO1, ACTR3, BCLAF1, FLAD1, ANAPC5, TRMT61A, HNRNPM, RPS17, PRCC, LUC7L2, MYH14,
PFKM, CDC16, TMLHE, TRIM24, HNRNPUL1, HNRNPH3, EIF4G2, BCL7C, LAS1L, TIMM17B, MED20, LSM5, HSPD1, TRAP1, MED12L, H2BC12L, MED16, RBM14, DYNC1LI2, DDX50, KDM1A, KMT2B, NUP210, YEATS4, RPL23A,
DCTN1, PPFIA1, GNAI1, RPL7, HAUS7, COPS5, RBM17, ETV5, ANGPT2, THRAP3, TCP1, PURA, RPS19, UBA52, GSN, DDA1, SRSF5, RPS18, PCP4, NDUFA10, CEP290, EIF5B, TUBB, TUBA1A, PRPF8,
HIRA, PSMA5, STK24, HNRNPH1, SENP3, DNAJA1, EXOC3, SMARCA5, CHD1L, USP10, GPN3, NACC1, PARP1, TPX2, CCNT1, CDIPT, FUBP1, ERC2, TRMT1L, TNFAIP2, ZFP91, PIP, DNALI1, CTNNB1, DNAJA3,
LMNA, MACF1, RBFOX2, COPG2, PPP4C, ZBTB9, MYH11, MPP2, SF3B4, UBN1, EXOC4, CDK12, TRRAP, FTSJ3, TWF2, SETX, DSG1, OSTF1, CKB, PML, FMR1, YWHAE, COL4A2, DNM1L, PUM2,
RFC5, DDX19B, DNAJB11, ACTR2, SART1, CAD, WWOX, SNRNP40, DDX1, ADNP, CWC15, MIB1, HADHB, PABPC5, PRPH, BAIAP2L1, DYNLL1, RPL6, PARVA, BZW1, RING1, SNRPB, MYH7, WDR33, P3H1,
ABCF3, HIP1R, AP3B1, BOLA2, SF3A2, MAP2K2, NUCLEOLIN, MED6, IQGAP3, SMARCC1, POLR2G, HDAC6, RPL13AP3, WDR18, DDX47, ENO3, ELAVL1, MAST2, PELP1, FAF1, SMC3, TLN1, RPS27L, NUP42, CPSF6,
MAP1B, CNTNAP2, DOCK5, ANXA11, DCD, MRPL45, ERCC1, PSMB2, DDX42, PSMC2, ZBTB7C, PGK1, TUBB2A, NUP54, PSMA7, CEBPZ, RUVBL2, SLX1B, A1BG, SERPINH1, RPS6KA4, DTD1, DDX46, CDC27, NUP205,
CNN1, AKAP8L, FKBP10, THOC2, NPM1, CCT7, ELL2, POLD1, SIN3A, MRPS22, ESR1, EXOC1, TWF1, COPS8, FH, SLC25A13, POLR2B, EIF2A, DDAH1, CCDC106, COPB1, UBL4A, MYO1C, XRN2, ATP6V1A,
RPS26, SLC25A3, AKAP9, HSPA1L, RSL1D1, ERCC4, EPS8L2, COPA, EIF3I, RPL29, ATRX, ORC2, CNTRL, MKI67, EIF4A3, SPEN, HSP90B1, SMARCE1, RPS2, HDLBP, SRP19, NUP62, MSR1, PSMA3, NSF,
ZC3H18, ACTR1A, MAP3K5, CLCF1, TNPO1, GNB3, ARHGEF1, ANKHD1, LENG9, ABCF1, PSMD2, SMARCD1, CALB1, CSK, MVP, RPS11, EXOC5, BAZ1A, CDK8, LGALS1, PSMD13, BUB1, TUBB1, ATP5F1B, MLF2,
HSPA1B, RBM12B-AS1, VAMP2, PRKAG1, PSMB3, HCFC2, DNM2, EIF3G, EZH2, MED27, SNRNP200, IPO9, TRUB1, RNF32-DT, PSMA2, GEMIN4, MRPS27, KLHL5, PPP6R3, ANXA7, DOCK8, EXT2, HELLS, FYCO1, CDC20,
NUP155, HABP4, ILK, DHX15, SKP1, AFF4, H2AC4, MYO3B, SURF6, RRBP1, EIF2S1, MDC1, GEMIN5, SPTBN2, PDLIM7, RNF17, RPLP0, MED19, ERAL1, UNC119, PSMD3, EXOSC6, BTAF1, UBTF, PIK3R4,
SREK1, INTS12, BRD2, ARFGAP1, SRSF6, STAB1, HRNR, PSMB1, SRP54, BRIX1, ATR, CCAR1, OXSR1, LRWD1, CARD10, FLNC, ERCC6L, DPF2, ARAP1, GSPT1, PCBP2, SSUH2, TUBB4B, FEN1, BUB1B,
PHB2, MAP2K3, MAP2K4, ALB, DDX17, PRPF6, RB1, MED8, EXOSC10, DRC4, RPL31, TOGARAM1, COPS6, ATP2A3, SPTAN1, HNRNPC, PRKDC, LRRC1, UQCRC2, MED13L, USO1, ARF5, RBM25, ESR2, PSMC5,
MYH9, LSM4, SF3B1, LRRC40, VPS36, DLGAP4, THOC6, CRISPLD2, EMD, PRKRA, STAT3, RAD18, POLR2F, MED10, PSME1, RPL36, HSP90AA1, SQSTM1, P4HA1, H3C2, HSPA6, CUL4A, NCOR1, TANC2, GTPBP1,
KIFBP, ACTL6B, POLR2L, NF1, MSH6, PAXIP1, UTP14A, VPS51, PBRM1, MBD3, SMARCA2, GTF2I, RNF130, LSM2, DYNC1H1, UBE2N, ERH, UBC, ASB2, MRPL16, ATP5F1A, XAB2, ZFR, ETV6, MYH13,
IGHM, TMOD3, RBM39, GIGYF1, NUP37, NUP88, NIBAN2, IGHG1, SNRPD1, NRG1, MED12, SND1, PRMT5, ATG2A, THAP1, UBB, WRNIP1, IPO5, MAPRE1, DNAJB2, PSMD1, NUDT3, A2M, SGPL1, NR2F2,
USP39, MED24, EEF1A2, LSM11, NOP58, YTHDC2, COPS2, CPSF4, SMCHD1, SNX2, RBMXL2, RACK1, RANBP2, YLPM1, IQCB1, CEP170, RPL22, RAB35, BAZ1B, RPS14, PSMD12, RPS6, AFG2B, SMC5, DDX23,
COIL, RCOR1, CDC5L, CCT8, ZSWIM9, RBM4, DNTTIP2, ANAPC1, SLX4IP, PRPF19, ACTN3, DIDO1, PDCD11, REX1BD, UCHL1, RNH1, DDX52, TIAL1, ADAMTS10, SNRPF, IPO7, CPT1A, SUMO3, MED11, PCF11,
THOC1, ATG4B, SNRPA1, KANSL3, PGD, SNX12, WDR5, SMTN, HR, PARP4, DDX21, FSCN1, IPO4, BRD4, PSMB5, ATG3, ASPH, SMARCAD1, MAG, FUS, AHCTF1, NGFR, STK31, SCAF8, TLE1,
LRRC47, SIPA1L2, EHD4, GNAI3, CPSF1, PGAM1, DMPK, CHD3, PELO, EIF3B, EHD1, IKZF1, GOLGA3, GPS1, HCFC1, EPS15L1, TTN, PABPC3, BAG5, POLR2H, GSDME, GNA14, DBN1, MYH7B, GEMIN7,
PAXBP1, COPS4, PTBP1, SNUPN, GATAD2B, CKAP5, SNRPE, LIMA1, CCT6A, NUP43, RMDN3, MAGEE2, EXOC2, MDH1, HIC2, ATM, KIF11, POLE, LOX, NOL8, TTK, RPS4Y1, MYO1D, PROSER2, RPS6KB2,
ACIN1, BCL2, PWP1, MAP2K7, UTP18, CHD7, MYLK2, MTREX, PLRG1, INPP5K, TUBA3E, STAG2, SCN1A, CHD4, ANKRD13A, TUBA1B, MAGED2, ARF4, UCHL5, RBM43, IQGAP2, SYNE2, CWC27, PPP2R1A, CMSS1,
LUC7L3, CHERP, GTF3C4, SNRPG, BICD1, UBE2S, RFX5, RBM22, TAF1C, POGZ, PAFAH1B1, SMC1A, PSMC1, SEC23A, LMO7, LSM3, POLR2E, CCT2, KATNAL2, MRPL44, ARFGEF2, ZCCHC10, DDX20, UMPS, PKN2,
RPAP2, NUP188, GCN1, CLINT1, CHD9, CGN, PSMB6, FAR1, PPM1D, MAIP1, COPS3, TTF2, VMAC, ACTN1, NUMA1, DTYMK, NOP2, NCOA3, DNAJB6, UNC45A, DOCK1, DOCK7, CTTN, ANAPC2, BPNT1,
RPL7A, RUVBL1, MTA3, RBBP5, LSM7, RPL17, GDI1, ITGA11, DYNC1LI1, EIF3E, ALDOA, CALM1, HMGXB3, POLR3E, HSPB1, UBE3B, AP1B1, POLR2I, XRCC6, LACTB, KMT2D, GULP1, MED9, FAM120A, MYL6,
NOC4L, EME1, DYNC1I1, MED22, GABARAP, HNRNPH2, SYN2, TSG101, DOCK2, SPOUT1, DDX41, GDI2, TTC4, RBBP7, PSMC3, FBL, HEATR1, SEPTIN9, PES1, PSMA1, RRP1B, GAR1, MCCC2, HSPA5, U2AF1,
CNOT3, RPL3L, BZW2, NUP58, SDF4, PTCD3, POLR3D, HTATSF1, RAB1A, MRPS21, UTP6, EFTUD2, RBMX, GTF3C1, UPF2, DMAP1, PCNT, SIN3B, PEA15, DDX39B, RRP12, RPS13, RXRA, CNOT12, VPS28,
PTPN23, EIF3H, DOK6, YY1, SHOC2, NELFCD, DNTTIP1, RPS9, ZNF512B, HDAC1, EIF3L, APLP1, ZNF281, RTCB, DEPDC7, ROCK2, PFDN2, NOP56, KIF27, AURKB, ITPK1, NAP1L1, NELFB, RCN1, CPSF7,
USP4, SNRPN, TPI1, TFIP11, AURKA, NOS2, RPS25, VPS41, RPL8, HNRNPU, EIF2S2, DDX6, SRRM2, SETDB1, RPS16, ILF2, BRD7, PHIP, RAD21, NUP107, MATR3, MYCBP2, HBA2, HSD17B12, MED29,
GEMIN8, HP1BP3, MSH2, GAPDH, SNRPA, BID, ZRANB2, TUBGCP2, RANGAP1, INTS8, UBE2Q1, YBX2, SQOR, LONP1, CSE1L, ZMYM2, GDF9, POLR2D, RXRB, ATP1A1, SPRR1B, H2AC20, UBE2V1, TAF9, PPP2R1B,
CDK9, PSMB7, OLA1, AIFM1, MRE11, CPSF2, ANKAR, PPAN, NAT10, DDX5, LSM10, TGS1, WDR36, KIF2C, WAPL, MAD1L1, CLNS1A, POLR2A, CUL3, EDC4, YWHAB, PUM1, LRIF1, MRPS31, CAPG,
ETF1, CNOT10, DNAJB1, RPS24, EPB41L3, HNRNPA1, GSK3B, TRIP13, NCAPG, NUF2, PRDX1, TTC27, H1-2, CDC23, CDC73, SNRPB2, APBB1IP, CCNC, LAMB1, HLTF, HNRNPD, UNG, MLKL, PSMD11, NUP160,
CLP1, RPL4, WDR45, MAP7, GATAD2A, SRRM1, LENG8, LAD1, SMC4, EIF5A, NEFH, LSM1, NCAPH, COPG1, PLK1, KPNA1, SRSF4, MED4, PRDX4, MED23, SEC31B, RCOR2, AP2A1, PURB, SYMPK,
ENAH, RUNX1, CTNND1, NUP98, SFPQ, NR2F6, RPS4X, FHOD1, KIF5A, SF3A1, RIF1, TRMT2A, GFAP, PCP4L1, MED17, FLNA, PKM, KNL1, CPSF3, HSPA12A, PLXNA3, SHC1, HEATR4, POM121, HSPA8,
QARS, LIMS1, CPNE3, CALCOCO2, RBBP4, RNF2, MED18, CAB39, CDK19, TPR, DNM1, GNL2, NUP214, NDC80, RBM15, RPL10, NUP153, UTP4, RBM34, PRPF40A, EIF4A2, POP7, EPPK1, XPO5, HNRNPF,
PUF60, GCFC2, RBBP6, POLR1C, WRAP53, TAF5L, TUBB6, GOLGA4, RAD50, PPRC1, SPTBN1, GEMIN6, PABPC1, TMPO, FASN, HNRNPA3, KANK2, RACGAP1, NOLC1, HSP90AB1, AFG2A, ARHGEF2, SRSF11, PAK4, GNAS,
WNK4, EIF2B4, EXOSC4, GPS2, MED13, DDX39A, NKIRAS2, TUBA4A, NUP133, MLLT1, RFC1, ZNF638, VRK1, DCAF8, DNAJA2, RAB3C, CRIP2, LGALS3, YBX3, PLEC, RFC4, SEMA5B, KPNA2, DCTN2, SNW1,
ANKRD17, KRI1, DDX27, HSPA9, RPS3, TULP3, DDAH2, SNAPC4, ZNF431, SLC5A3, KANSL1, TUBA1C, SEC24C, SF3B3, ZNF326, SNRPD3, ERLIN2, SVOPL, HNRNPAB, COL4A5, RIMS2, PDE4DIP, ZC3HC1, CHEK1, STXBP2,
ARPC2, PSTPIP2, CCT5, RFX1, INTS6, NSUN5, CALU, TUBGCP3, FLNB, NRIP1, NBN, MYH4, GTF3C2, PPIG, SUPV3L1, SCRIB, GRB10, TOX4, TRIP12, ECT2, TUBGCP4, P4HB, KRT3, PDCD6IP, IQGAP1,
G3BP2, WDR77, MED26, MIDEAS, GOLGB1, SYNGAP1, PREPL, FYTTD1, MED21, HIRIP3, AHNAK, ANLN, SLC25A22, PRPF3, IGF2BP3, MED15, FGB, ECH1, STXBP3, GIGYF2, RRP1, BUB3, CDK1, SRP9, GTF3C5,
SFI1, SHROOM3, ACTB, EBNA1BP2, VASP, PSMC6, PNN, CHD8, NTAQ1, CCT4, SF3A3, LYAR, PRP4K, USP24, GEMIN2, OBI1, FAM20C, SEPTIN7, TLN2, S100A8, COPB2, NCOR2, RAE1, MYBBP1A, HNRNPA2B1,
MLH1, BCAS2, SF3B2, TUBA4B, PRPF31, THBS1, SNRNP70, PHGDH, EEFSEC, MRPS2, PCBP1, CSAD, MRPS15, NCBP1, GUK1, EIF2D, CKMT1A, QDPR, TAF12, NUP35, KTI12, SRSF3, MTA2, PSMA4, DIAPH1,
RCN2, ARID1A, RPL3, FIP1L1, NCAPD2, MED30, DDX19A, PFKP, AAAS, MED28, DDX3X, MRPS9, NR2C2, HDAC2, HDAC11, GTF3C3, EPB41L5, CCDC90B, RPL10A, SEMG2, BAG6, VIM, STRAP, CSTF3, EWSR1,
NEFM, CUL1, ANXA2, NKRF, NMT2, RAVER1, ZBTB16, OXCT1, RPL19, SP110, MARK2, SEC23B, ANKFY1, RBM7, RFC2, TP53, TTC21B, RPL18A, FANCI, NIPBL, PICALM, USP48, PSME3, RPF2, PRDX3,
UBR3, RBM47, POLR2J, CDKN2AIP, BMI1, MED14, FANCD2, LPCAT2, SH3BGRL2, SLX4, SMARCB1, RPL12, PRRC2C, PABPN1, YBX1, KRT84, PPP6R1, CLASP1, RPL24, CCNB1, SRSF7, INTS1, TCERG1, FLG, PPP1CA,
LSM6, SPATA24, FXR2, EIF2S3, NUDC, HUWE1, BAG2, PEBP1, SLC7A6, EHMT1, HNRNPK, RPL23, SMARCC2, KPNA4, NBPF8, NEBL, PPP3R1, METTL13, TAF15, SMC2, ANAPC7, DDB1, MED1, H1-10, GPC4,
ORC3, CPLX1, RAB14, DSP, ARGLU1, LRRC59, SEH1L, TAOK1, UBE2K, BABAM1, DCAF1, RPL32, SUGT1, POLR2C, MED31, INTS3, MELK, EIF4A1, KIF4A, STAG1, RNPS1, SNRPD2, NFKB2, RPS7, UBA5,
IK, DIAPH3, CTNNA1, TRIM21, AKAP8, SLIRP, HNRNPA0, MORF4L1, ZXDC, RBM45, CAPZA1, CCT3, HADHA, KPNB1, MORF4L2, IMMT, STAU1, RIOK1, ACAD11, NUP93, GSTM1, MUS81, AGPS, RPL13, DHX9,
SON, MPP1, KRT4, TUBB8, EEF1A1, TUBB3, SSR1, U2AF2, DDX31, POLR1E, GNL3, TBL1XR1, MRPL37, EXOC7, TARDBP, TCOF1, MYO15B, CAND1, RPL36AL, ARFIP1, TEX10, STXBP1, RAN, NUP85, AGAP1,
DNAJC13, H4C6, WIZ, UBR5, WDR74, CNOT1, SRSF1, SEC16A, ATP6V1G2, PKP3, HNRNPCL1, ZC3HAV1, H3-4, AQR, SUPT16H, PSMD6, TUFM, ELP1, BRD8, ACTL6A, TUBG1, LARP1, API5, DRG1, NUP50,
GMPS, PAN2, CLPB, UPF1, MED7, PSMA6, PAGR1, WDR62, ACSM2B, CENPB, SRSF2, SYNCRIP, LDLRAP1, TRIM28, ATG2B, MED25

Gene set: SMN2
survival of motor neuron 2, centromeric. This gene is part of a 500 kb inverted duplication on chromosome 5q13. This duplicated region contains at least four genes and repetitive elements which make it prone to rearrangements and deletions. The repetitiveness and complexity of the sequence have also caused difficulty in determining the organization of this genomic region. The telomeric and centromeric copies of this gene are nearly identical and encode the same protein. While mutations in the telomeric copy are associated with spinal muscular atrophy, mutations in this gene, the centromeric copy, do not lead to disease. This gene may be a modifier of disease caused by mutation in the telomeric copy. The critical sequence difference between the two genes is a single nucleotide in exon 7, which is thought to be an exon splice enhancer. Note that the nine exons of both the telomeric and centromeric copies are designated historically as exon 1, 2a, 2b, and 3-8. It is thought that gene conversion events may involve the two genes, leading to varying copy numbers of each gene. The full length protein encoded by this gene localizes to both the cytoplasm and the nucleus. Within the nucleus, the protein localizes to subnuclear bodies called gems which are found near coiled bodies containing high concentrations of small ribonucleoproteins (snRNPs). This protein forms heteromeric complexes with proteins such as SIP1 and GEMIN4, and also interacts with several proteins known to be involved in the biogenesis of snRNPs, such as hnRNP U protein and the small nucleolar RNA binding protein. Four transcript variants encoding distinct isoforms have been described. [provided by RefSeq, Sep 2008] (NCBI Entrez Gene Database, 6607)
Link: http://www.ncbi.nlm.nih.gov/gene/6607
